Gene set: central medullary reticular group, left
Species: Homo sapiens
Database: Harmonizome dataset Allen Brain Atlas Adult Human Brain Tissue Gene Expression Profiles
Set type: tissue
Association: gene-tissue associations by differential expression of gene across tissues
Measurement: gene expression by microarray

High expression (756):
LOC100288560 PRLH HOXA5 HOXB6 LOC100240735 ZNF407-AS1 OSCAR ZNF548 SFTPC SLC29A3 SYCE1L FERMT1 LOC100131170 HOXA7 HOXD3 PAX8 FLJ12825 GLIPR2 ZNF853 TMEM201 HOXB4 MYOZ3 KXD1 HOXA4 KCNS3
FYCO1 FAAH HOXA2 LOC100240734 AFDN-DT DLL1 SRC LINC02381 LOC729088 CHADL CLIP2 GDPD4 HOXB3 TMEM87A ZNF646 VSTM2B RHNO1 CPD CCDC166 POMGNT1 ST3GAL6 FHIP2B GUCD1 DUX4L3 OR4N3P
KRTAP20-1 RIMBP3 PACS2 IFT54 TRAFD1 AQP1 CCNI2 H2AX ZNF174 CTSLP6 CCIN AGPAT4-IT1 PTGFRN ZKSCAN1 PIF1 EMILIN2 UVRAG GPD1 FAN1 POLR2C CATSPERT OR6C76 LYLDT1 HOXA3 RFFL
HABP4 SLC48A1 JPT2 ASPRV1 HOXD1 LBR JAKMIP3 FAM161B SMG5 GLRA1 PPP2R3A FAF1 ACTL6A SAMD4A CPOX MEX3D IL15RA OR2L2 PES1 ITCH FA2H TLL2 IL4I1 ATP2A1 LGR5
GTPBP3 MBP ARHGEF37 CTSV UBIAD1 SMARCC1 GAB2 CTNNA3 FAM234A RIOX2 SH3PXD2A HMSD C1orf174 BCAS1 SLC25A29 POU4F1 NIPAL4 EFNA1 HSD17B7P2 DEPDC7 CLCA4 DTNB CABCOCO1 CCR3 OR6C65
LINC01061 PAQR4 RAB7B DSCAML1 LGALS2 GJA8 LOC728533 MND1 MAB21L2 OR8B8 TFPI DMRT1 GALC POM121C CRTAP POU2AF1 LOC254028 RCC2 PCED1A OR6C74 ADAM15 BKGD QSOX1 ATG14 CNTNAP4
KATNIP HAS1 C1orf198 FAR1 KCNQ1DN STMN4 SGCB TMEM63A SLC13A3 TRIM2 KCNQ1OT1 ZDHHC9 SGCD ZNF707 PHLDB1 POLR3D SLC9B1P1 ISOC2 IFI44 DMRTC2 TMEM44 CDH1 GPIHBP1 SQLE PAX2
ATP10B CHST6 DAAM2 LZTS2 TMEM132C INTS13 LAMP5 CUEDC1 ASB5 BOK TGFA NEU4 HOXB2 IL31 FUBP3 LMTK1 DBH MAP4K4 SMG9 TAOK2 CLDND1 NKX2-2 NADSYN1 PSKH1 TOM1L2
LOC729915 CERS2 CTAGE11P SLC6A9 ZNF705A ZBTB37 PACC1 CDK18 COL4A5 LOC646999 KIF13B BCDIN3D MOBP EBP PCSK6 LIMD1 RAD51B WNK1 FGF10 GPR62 ZDHHC20 SCAMP1-AS1 SH3TC2 RIN3 GJC2
DIRC1 PDE11A NRBP2 TRH RHOB ALDH18A1 PAQR6 CHRM4 USP38 CMTM5 GALNT15 HAGLR INVS LDB3 ZBED3 LINC01548 PTPN23 RASSF2 LRP2 DHCR24 ZEB2 LINC01554 MTURN OR7E5P ZBTB47
ARHGEF10 OLIG2 KRTAP5-4 GAFA1 CYTH1 ERLN PTGER4 ABHD17B ANLN WDR45B NDST1 P2RX7 LIPE CDK5RAP2 SMIM10 LOC100130691 FAM187B TRIM56 USP17L8 CD83 SEPTIN10 GSN SNORC FRMD4B NRL
NCAPD2 C6orf47 SLC6A5 TSPAN8 TTLL5 MATN1-AS1 DDR1 XAF1 ADAMTS4 SALL1 PIGT TEX2 COL16A1 SLC22A13 TPH2 HSD17B3 TCL1B CA5B PGPEP1 CD22 TERT AMER1 SNX30 LINC01001 ABCA2
RANBP17 LRP5 SUPT20H DBX2 ARHGAP23 CNP LOC646670 KLHL21 FNTB KRT8P45 LOC401131 COL14A1 RCAN1 EHF MOB3B SYNJ2 GAB1 KLK6 OLIG1 MVB12B ACY3 DICER1-AS1 RIGI SHROOM1 HSPA2
KIAA1328 ENPP6 GAL3ST1 MOSPD2 CREB5 RCL1 ENPP4 MYO9B SYPL1 MYO1E SHTN1 ELOVL1 HNRNPL CEP164 FOXI1 C21orf91 FDFT1 GLI4 TCF3 AASS CNTN2 OR1J4 HSD17B4 SCCPDH MECP2
RBPJ AR FGFR2 RELL1 MBOAT1 PRR18 NEK3 CRYAB SAMD11 C18orf54 EFS ARHGAP22 MTMR10 TAPT1-AS1 SNHG14 SLC6A10PB POC1B INKA1 PMFBP1 TRAPPC3L VSIG10 LOC646890 FLNC SCD PENK
BTBD16 HBA2 MAN2A1 DPYSL5 SCARF2 TMBIM1 NOC3L IFIT2 CARNS1 ZBED1 CYP27A1 SGK2 AP5S1 OTUD7B LANCL1 SEMA3B ADRB3 MOG TMC6 ZNF485 SELENOP SOD3 FMNL2 NDE1 C1QTNF6
TRIM59 ABL1 GLIS2 BACE2 TJAP1 UTS2 GLTP UBOX5 RNF130 ZCCHC24 PRKCSH PARN PHLDA3 UGT8 SLAIN1 SLC9A9 DEGS1 SLC11A2 SCARA3 WNT5B CAVIN1 RABEP2 SNX29 OR4N2 MARCKSL1
CPB1 ITGA2 AGPAT4 ENOSF1 REEP3 TCFL5 EXOC6B LGI4 SWSAP1 FAM13C TRAF1 ADH1C TJP2 TBC1D12 SOX8 RNF125 ARHGEF1 PGGHG SPPL2C IRAK1 HDAC1 NUDT6 HEY2 PAIP2B TMPRSS11E
ERMN SCD5 ACR SLC5A11 KRTAP5-8 HCCAT5 C10orf90 PLP1 ANGEL1 FTHL17 STX16 TMTC4 UGT3A1 HEPACAM CALCRL ZNF683 MINDY1 FAM228B DKFZP434A062 OR9A2 YBX2 RAI14 CHST3 KIAA1755 SLC35D2
SPACA3 LOC645195 TMEM139 EHD4 KLRC4 EML2 ELOVL6 MAG GUSBP1 DENND2A DDX11L2 SMURF1 HDAC2 LRRFIP2 NKX6-2 DNAJB11 LEMD2 SZRD1 NPRL3 BRCA1 SPCS2 ALAS2 PARD6G LINC02907 ATP11A
LSS SLC6A4 CC2D1B SPMAP2 PLIN3 NCR2 LAMP1 TF GARIN1A USH1C SYNE3 SECISBP2L CCDC88A RECQL5 COL9A3 ZNF623 C9orf85 KCNJ2 PACSIN3 SPRR2C C10orf53 OR7E91P PLEKHG3 GPC2 MAP4K5
CCDC159 BACE1 PXK HRC EPN2 PRR20A TRAK2 DOCK10 OMG TRADD LIPA CEP104 SEMA4D KCNN4 FOLH1 TGFBI GFAP LRP10 ACTMAP TJP1 TTYH2 RASGRP3 TALDO1 TESK2 PAK2
UGT2B10 PRELID3A LINC01249 ZWILCH YIF1A INPP1 KRT6C PMS2P5 PLOD3 ABHD5 SERPING1 GNA14 CCL19 DGCR2 CTTNBP2 ARRDC2 PREX1 GALK2 NFASC PKP4 TMEM235 PRR5L C1orf122 MYO1D PML
PPBP KLF16 TRIM21 ABCA8 PLEKHH1 FRYL RDX VSTM4 TMEM184B TBC1D17 CCNE2 LENG9 USP31 MYLK SBSPON SERTAD4-AS1 SNX1 NPC1 POM121L4P PCGF5 LYAR TTC7A SCGB1D1 RHOU SLC2A4RG
CGB5 TMEM43 CA5A FBXL9P FUT8 ERBB2 AIF1L PADI2 C12orf76 BORCS5 HRH4 MMS22L ITGAD PLEKHB1 SLC24A1 ARHGAP21 PRPH FAM95B1 RTKN ANAPC5 SLCO1A2 WASF2 FTH1P20 PLAU FOLH1B
KIF5B PLXNB3 SLC50A1 NCAPH FAM225A SUDS3 SEC61A2 ANO7 MVK NIBAN2 POGLUT1 SIRT2 DUSP22 CD9 KLF2 TMEM170A TYMS CARD10 ADGRE5 PIP4K2A PPDPF C11orf24 FAM124A TMA7 EIF4G2
SLC9B1 FMO4 POC5 MTHFD2L PDE8A ADGRE2 SLC27A1 CDK19 LITAF GJB1 TMCC3 RNF144B DRD5 PDE1C G0S2 PKD2L2 LRTM3 CHRAC1 DGKK SCARB2 CDC42EP2 GATM DAPK2 TRIM66 RBM28
TMC7 PARP14 PTPRU TTF2 KLHL6 PPP1R14A MYO1A PLCL1 DOCK6 ZFP36L2 CBFA2T2 NECAP2 EIF4EBP1 ZNF488 CDK6 CPS1 ARHGAP19 KRABD4 DBNDD2 NUDT5 FOXP4 TNS1 SLC66A3 KIF11 APOL3
LOC100289058 CHP2 AGT SKAP1 RAB9A GLTPD2 VRK2 ATOSB FUCA2 ABTB2 TCHH PPP2R3B CENPQ WIPF1 TYMSOS RNF213 PLEKHG4 MAL CCDC97 C1orf226 MPST STXBP3 APBB2 RAB11B LOC728613
CCDC17 DYRK4 COL9A2 CCDC150 SCAF1 C19orf18 ACAN TATDN3 PLA2G12B INTS9 AGPAT3 UVSSA PRRG1 RBPJP6 KLK15 PLCD3 TMEM64 ZNF672 SMAD9 OR1D5 CASP9 ESYT1 PSMG2 CYB5R2 DIXDC1
PNN CDC14C PIM3 GGTLC1 PARPBP STX4

Low expression (566):
RNF6, MIER1, MOB4, ATR, BUD31, WHR1, PUS3, MED7, WDR73, ETFA, RNF115, CT47B1, POLR1D, SRSF9, POP4, KIFBP, EAF2, HSD17B1, NDUFA7, NDUFS3, POP1, PGM2, YME1L1, GLMN, TCTN3,
TRAPPC6B, S100A7, COMMD8, LOC284441, PRKDC, ZNF513, DCAF6, SPACA1, SLC7A8, SLC33A1, CDK7, TPRX1, SSU72L6, KGD4, ARSK, UQCRFS1, FASTKD2, RAB11A, ARL16, LRRC56, COPRS, BAD, PPP1CB, GALNT11, HSPA14,
DR1, PARD6A, FBXL6, DNPH1, ZBTB35, OVOL3, PPP1R1B, AIMP2, TMEM177, AP1AR, PEX11A, PSMC6, ODAD3, SLC25A45, TPI1, FAM219B, RAD9A, SIX6, APEX1, CACNB2, ZNF627, GJA5, LRRC74BNL, UBE2K, ZNF329,
NDUFB5, BRMS1L, KHDC1L, COX7A2, DNAAF2, ARSG, CHMP3, CLYBL, GRXCR2, LGALS3, SMCO2, THPO, CWC27, DCK, BCCIP, ZDHHC21, ARL5A, GEMIN6, DPY19L2P4, PSMA1, SNHG20, FGA, YAF2, SLC37A1, LSM4,
TTLL13, PSMA4, IARS1, TPI1P2, CCDC86, GSTA2, ZNF354A, ATF2, CEP19, SETD6, CCT6A, ESRP2, FAM234B, TEFM, H4C3, FAM120A, COPS8, OTUD3, ITPR1, LOC100130987, SLC2A14, SHANK2, RBM26, BMAL1, LMLN,
SLC25A11, ZHX1, VPS25, KHDC1, DSCR4, HDC, DYRK1A, TSTD1, CEP112, C1orf159, RSL24D1, UQCC4, TRMT10C, NBN, ICE1, PTPRA, SMAD4, GSG1, PPM1G, PFKM, C9orf152, NR1D2, DKFZp434L192, PTEN, FBXO3,
SLC35B1, NDUFS6, TLK1, ACTR3BP2, EPOR, MRPL53, PHF14, MSGN1, ERGIC3, KRI1, POLR3GL, EIF2S1, CPE, P2RY4, BLOC1S4, ZNF284, SSR2, MYL12B, CEP89, ZNF132, HAGH, PSD3, TCEA2, NEU1, ACAT1,
NAA20, PRELP, MRPL28, DOK2, CIBAR1, ZIK1, NCBP2AS2, SDHAF1, SLX9P1, ADAT2, VN1R2, NME1, FBXO11, TSNAX, LAMTOR3, TACO1, TNNC1, ATP5MG, MRPL45, TTC19, C7orf57, CFAP263, TMEM242, CHCHD2, RGR,
HIKESHI, RBFOX2, PCID2, RIDA, LOC344382, AP4M1, ISCA2, ABI2, ASB3, ARRDC1-AS1, SP5, NEDD8, DDAH1, TAF9, LMO7, TXN2, SLC16A2, METTL25, MRGBP, PI4KA, TM9SF2, MTPN, DENND4C, TDRD9, NYAP1,
IER3IP1, HMG20A, CLTC, LOC644563, NPM1P39, TLE1, PMM2, TOMM5, NAT14, LOC100131826, IQCB1, TMEM203, ADORA2B, LTK, GPATCH1, TRIB1, PCDHB10, CRYM, GTF2E2, HEXB, PTPN18, SELENOH, RUVBL2, DCTN3, YTHDC2,
CHTF8, NDUFAF1, COQ10A, LARP1BP1, DDX20, SLC17A5, GABBR1, NT5C3B, SKIC2, DUSP23, KMT5B, MTCH2, C2orf81, EIF3J-DT, ITGB1BP1, ATP6V0E2, DNAAF10, NEK4, CSNK2A3, PSMG1, ATP5MF, ZNF717, FKBP3, GNG3, RPF2,
PDHX, GSTA4, PGLYRP2, ATP6V1G2, KIF3A, MARCHF5, DNAJA1, COL26A1, LIN7A, PPA2, MRPL14, USP9X, FDXACB1, TIMM44, ATP5MC3, ASPH, RETN, CD177, SEPHS2, TIMM17A, PMM1, COX8A, ALDH1L1, SLC35H1, MRPL54,
UBR4, SLX9, PRDM10, LONRF1, PABPN1L, KIAA0825, UQCR10, TBC1D23, SRRD, YIPF3, RAD21, CUEDC2, SH2D1B, ZFAND5, RTN4RL1, KLHL23, PANK2, TMX3, MYO5BP2, EGLN2, LRRC39, CUL4B, SPOP, EFHC1, USP46,
RCOR2, ERCC1, CTDNEP1, RAB3GAP1, CAMSAP1, EML5, TOMM7, MEN1, BORCS7, ARL10, PIGQ, RCN2, STX11, NDUFAB1, SF3B2, SDK1, NOP10, PSME3, CLVS2, NR1D1, LIPH, SMIM20, MEIS3, ST7-OT3, COMMD10,
NDUFA5, ZC3H15, PRCC, WARS2, UFC1, XPNPEP1, CDH22, NDUFB10, UBXN11, FAM220A, PPM1K, KLHL8, PRODH, MAB21L4, MAGEF1, ATP5F1A, OR9Q1, NDUFS8, TUBA3C, CHCHD1, LSMEM1, PRNP, ERGIC2, PEX13, BOLA1,
SBK1, SUCLG1, PNPLA8, TRAPPC2B, PLCL2, TFB2M, P4HB, TNNT1, RMND5B, MGC16142, SMG8, ISY1, SNUPN, CLDN10, AFG2B, LINC00900, DDX1, ZNF549, UBL5, MKKS, LOC100129492, ATG2A, MYO5A, CLDN12, ATP5MC2,
RLF, BLCAP, RELCH, ATG101, NPEPPS, DAGLA, PHF3, VDAC1, LEMD3, AHDC1, EHBP1L1, HINT1, ZFTA, TMEM68, UTP3, ATG5, LINC00115, PLAA, RRN3P1, PRMT5, WDR3, UBE2Q1, BSPRY, MLST8, DNAJB14,
NDUFC2, HNRNPLL, UBE2B, FSD1L, ARMCX3, UQCRC2, XRCC6P5, IGBP1, GALNT18, ATP5F1B, MIX23, EIF2B2, OXCT1, WHAMM, POLR1E, NDRG4, TMEM107, LOC100287728, TNFSF9, TNNT2, NDUFB2, NTF3, SAMTOR, RAMAC, RPA3,
POLE3, CANX, ENPP5, CNOT7, PRAP1, MED4, LYPLA2P1, CERS6, LEFTY2, ABI1, NOSIP, ZNF780A, HNRNPA0, EXOG, CNKSR1, CD244, SMC6, ALKBH8, SLC33A2, PDCD6, PDSS2, DRG1, ARL14EP, SLC16A13, DDX25,
ATP6V0C, ILF3-DT, AMIGO1, WFDC12, RASA2, VPS26B, ZNF420, CFHR4, PSMD2, WDR18, WTAP, PKIG, CTSA, GLRX5, STK4, WRNIP1, LTAP1, LOC731157, KCTD6, OTOP3, PHOSPHO2, TMEM186, JMY, CSNK2B, PAK1,
LAMB1, NPR1, FTSJ1, STRBP, ANGPTL1, SNX3, HSPA8, SRSF4, PRKAA2, WDR54, HDAC3, TFIP11, RETREG2, COPS4, YPEL1, DYNLT2B, KRT33B, BEX2, EP300, LOC440173, STK11, SMARCB1, FAXC, ING2, TCF25,
LRFN4, ADSL, RSL24D1P11, PMVK, SNRPA1, PACS1, RSPH10B, MRPL16, ZNF541, RSF1, AAMP, NDUFC1, TMEM126A, NT5C3A, JTB, PPHLN1, DIO3, HLA-DQB2, CHM, LAMTOR5, PGA3, EMC1, LOC284072, DGCR6, ASH1L-AS1,
ACSL3, CADM2, HOOK1, PAK6, RBBP8NL, PPP6R2, ZNF583, MTG2, BAHD1, TMEM120B, PNMA1, CDC40, NCOA1, ARHGEF12, LRRN3, PTPN3
